Organism: Rattus norvegicus
Source: miEAA, GO Annotations indirect mature

microRNAs (1):
rno-miR-125b-5p

microRNA set: regulation of cell projection organization (GO:0031344)
